Organism: Homo sapiens
Source: Enrichr library Rummagene kinases
Set type: gene sets mined from supplementary tables of open-access papers
Resource: https://rummagene.com/

Genes (17):
- CENPE (centromere protein E)
- CEP135 (centrosomal protein 135)
- CEP192 (centrosomal protein 192)
- CEP350 (centrosomal protein 350)
- CEP41 (centrosomal protein 41)
- CEP89 (centrosomal protein 89)
- CNTRL (centriolin)
- CROCC (ciliary rootlet coiled-coil, rootletin)
- ECPAS (Ecm29 proteasome adaptor and scaffold)
- ESPL1 (extra spindle pole bodies like 1, separase)
- GOLGA3 (golgin A3)
- KIF20B (kinesin family member 20B)
- PCM1 (pericentriolar material 1)
- PCNT (pericentrin)
- POC5 (POC5 centriolar protein)
- TRIP11 (thyroid hormone receptor interactor 11)
- TUBGCP6 (tubulin gamma complex component 6)

Set: PMC3650010-pone.0062633.s004.doc-1-AURKC AURKC
Study: PMC3650010
